Structure: PGA
Species: Caenorhabditis elegans
Database: WormBase anatomy annotations
Description: Neuron class of one male-specific interneuron, cell body in preanal ganglion.
Identifier: WBbt:0004367
Parent terms: is a interneuron; is a preanal ganglion neuron; is a male-specific

Genes expressed here (1):
- unc-17 (Vesicular acetylcholine transporter unc-17): WBPaper00049020
